Disease: spondyloepimetaphyseal dysplasia with joint laxity type 3
Species: Mus musculus
Database: Alliance of Genome Resources disease annotations
Description: A spondyloepimetaphyseal dysplasia with joint laxity characterized by multiple joint dislocations at birth, severe joint laxity, scoliosis, gracile metacarpals and metatarsals, delayed bone age, and poorly ossified carpal and tarsal bones that has material basis in homozygous or compound heterozygous mutation in the EXOC6B gene on chromosome 2p13.2.
Identifier: DOID:0112200
Synonyms: EXOC6B-RELATED CONDITION; SEMDJL3
Parent terms: is a autosomal recessive disease; is a spondyloepimetaphyseal dysplasia with joint laxity
Evidence codes: IEA electronic annotation

Associated genes (1):
- Exoc6b (exocyst complex component 6B): implicated via orthology, IEA based on EXOC6B (Hsa)
